GO term: DNA strand elongation involved in mitotic DNA replication
Species: Sus scrofa
Database: Gene Ontology annotations
Description: Any DNA strand elongation involved in mitotic cell cycle DNA replication.
Identifier: GO:1902983
Synonyms: DNA strand elongation involved in mitotic cell cycle DNA replication
Parent terms: is a DNA strand elongation involved in nuclear cell cycle DNA replication; is a mitotic cell cycle process; part of mitotic DNA replication
Aspect: biological process
Evidence codes: IBA biological aspect of ancestor

Genes annotated directly (1):
- GINS1 (GINS complex subunit 1): involved in, IBA
